# inositol biosynthetic process

Organism: Macaca mulatta
Source: Gene Ontology annotations
Aspect: biological process
Evidence codes: IBA biological aspect of ancestor; IEA electronic annotation

The chemical reactions and pathways resulting in the formation of inositol, 1,2,3,4,5,6-cyclohexanehexol, a growth factor for animals and microorganisms.

Genes annotated directly (3):
- IMPA1 (inositol monophosphatase 1): involved in, IEA
- IMPA2 (inositol monophosphatase 2): involved in, IEA
- ISYNA1 (inositol-3-phosphate synthase 1): involved in, IEA; IBA

Identifier: GO:0006021
Synonyms: inositol anabolism; inositol biosynthesis; inositol formation; inositol synthesis; vitamin Bh biosynthesis; vitamin Bh biosynthetic process
Parent terms: is a inositol metabolic process; is a polyol biosynthetic process
